Organism: Homo sapiens
Source: Enrichr library Jensen TISSUES
Set type: genes or proteins expressed in a tissue or cell type
Resource: http://tissues.jensenlab.org/

Genes (9):
WNT3A, CYP26A1, B4DKV0, HOXB1, HHLA1, RARB, SOX7, CRABP1, CTNNB1

Set: Teratocarcinoma_cell_line
